# STMP1

Organism: Homo sapiens
Source: miEAA, miRTarBase mature

microRNAs (67):
hsa-miR-1283, hsa-miR-1285-3p, hsa-miR-148b-5p, hsa-miR-1827, hsa-miR-186-5p, hsa-miR-187-5p, hsa-miR-203a-3p, hsa-miR-3115, hsa-miR-3168, hsa-miR-3187-5p, hsa-miR-3612, hsa-miR-3613-3p, hsa-miR-3664-5p, hsa-miR-3672, hsa-miR-371a-5p, hsa-miR-371b-5p, hsa-miR-372-5p, hsa-miR-373-5p, hsa-miR-3978, hsa-miR-4433a-3p, hsa-miR-4522, hsa-miR-455-3p, hsa-miR-4641, hsa-miR-4668-5p, hsa-miR-4688,
hsa-miR-4722-5p, hsa-miR-4747-5p, hsa-miR-4766-5p, hsa-miR-4781-3p, hsa-miR-496, hsa-miR-508-5p, hsa-miR-5093, hsa-miR-513c-5p, hsa-miR-514b-5p, hsa-miR-5189-5p, hsa-miR-5196-5p, hsa-miR-5584-3p, hsa-miR-5586-3p, hsa-miR-567, hsa-miR-5681a, hsa-miR-6077, hsa-miR-612, hsa-miR-616-5p, hsa-miR-6499-3p, hsa-miR-650, hsa-miR-6507-5p, hsa-miR-6510-3p, hsa-miR-6512-3p, hsa-miR-6516-5p, hsa-miR-661,
hsa-miR-6720-5p, hsa-miR-6721-5p, hsa-miR-6807-5p, hsa-miR-6808-5p, hsa-miR-6849-3p, hsa-miR-6860, hsa-miR-6864-3p, hsa-miR-6871-5p, hsa-miR-6874-3p, hsa-miR-6893-5p, hsa-miR-759, hsa-miR-766-3p, hsa-miR-7854-3p, hsa-miR-873-3p, hsa-miR-922, hsa-miR-939-3p, hsa-miR-940
